Zinc finger, nuclear hormone receptor-type
Caenorhabditis elegans, WormEnrichr library InterPro Domains 2019

Set type: genes whose proteins contain a domain or belong to a family

Genes (90):
- nhr-125 (Nuclear hormone receptor family member nhr-125)
- odr-7 (Nuclear hormone receptor family member odr-7)
- nhr-16 (Nuclear hormone receptor family member nhr-16)
- nhr-69 (Nuclear hormone receptor family member nhr-69)
- nhr-65 (Nuclear hormone receptor family member nhr-65)
- nhr-42 (Nuclear hormone receptor family member nhr-42)
- nhr-18 (Nuclear hormone receptor family member nhr-18)
- nhr-213 (Nuclear Hormone Receptor family;Nuclear hormone receptor family member nhr-213)
- nhr-85 (Nuclear hormone receptor family member nhr-85)
- nhr-169 (Nuclear hormone receptor family member nhr-169)
- nhr-167 (Nuclear hormone receptor family member nhr-167)
- nhr-115 (NR LBD domain-containing protein;Nuclear hormone receptor family member nhr-115)
- nhr-218 (Nuclear hormone receptor family member nhr-218)
- sex-1 (Steroid hormone receptor family member cnr14)
- nhr-150 (Nuclear hormone receptor family member nhr-150)
- nhr-89 (Nuclear hormone receptor family member nhr-89)
- nhr-127 (Nuclear hormone receptor family member nhr-127)
- nhr-19 (Nuclear hormone receptor family member nhr-19)
- nhr-41 (Nuclear Hormone Receptor family;Nuclear hormone receptor E75;Nuclear receptor)
- nhr-55 (Nuclear hormone receptor family member nhr-55)
- nhr-134 (Nuclear hormone receptor family member nhr-134)
- nhr-11 (NR LBD domain-containing protein;Nuclear hormone receptor family member nhr-11)
- nhr-12 (Nuclear hormone receptor family member nhr-12;Nuclear receptor)
- nhr-130 (Nuclear hormone receptor family member nhr-130)
- nhr-35 (Nuclear hormone receptor family member nhr-35)
- nhr-136 (Nuclear hormone receptor family member nhr-136;Nuclear receptor domain-containing protein)
- nhr-1 (Nuclear hormone receptor family member nhr-1;Nuclear receptor domain-containing protein)
- nhr-71 (Nuclear hormone receptor family member nhr-71)
- nhr-6 (Nuclear hormone receptor family member nhr-6)
- nhr-64 (Nuclear hormone receptor family member nhr-64)
- nhr-103 (Nuclear hormone receptor family member nhr-103)
- nhr-79 (Nuclear hormone receptor family member nhr-79;Nuclear receptor domain-containing protein)
- nhr-8 (Nuclear hormone receptor family member nhr-8)
- nhr-28 (Nuclear hormone receptor family member nhr-28)
- nhr-31 (Nuclear hormone receptor family member nhr-31)
- nhr-20 (Nuclear hormone receptor family member nhr-20)
- nhr-3 (Nuclear hormone receptor family member nhr-3)
- nhr-60 (Nuclear hormone receptor family member nhr-60)
- nhr-47 (Nuclear hormone receptor family member nhr-47)
- nhr-7 (Nuclear hormone receptor family member nhr-7)
- nhr-25 (Nuclear hormone receptor family member nhr-25)
- nhr-77 (Nuclear hormone receptor family member nhr-77)
- nhr-44 (Nuclear hormone receptor family member nhr-44)
- nhr-86 (Nuclear hormone receptor family member nhr-86)
- nhr-96 (Nuclear hormone receptor family member nhr-96)
- nhr-133 (Nuclear hormone receptor family member nhr-133)
- nhr-23 (Nuclear hormone receptor family member nhr-23)
- nhr-9 (Nuclear hormone receptor family member nhr-9)
- nhr-61 (Nuclear hormone receptor family member nhr-61;Nuclear receptor)
- daf-12 (Nuclear hormone receptor HR3;Nuclear hormone receptor family member daf-12)
- nhr-98 (NR LBD domain-containing protein;Nuclear Hormone Receptor family)
- nhr-90 (Nuclear hormone receptor family member nhr-90)
- nhr-49 (NR LBD domain-containing protein;Nuclear hormone receptor family member nhr-49)
- nhr-53 (Nuclear hormone receptor family member nhr-53)
- nhr-174 (Nuclear hormone receptor family member nhr-174)
- nhr-75 (pseudo)
- nhr-48 (Nuclear hormone receptor family member nhr-48;Nuclear receptor domain-containing protein)
- hizr-1 (High zinc activated nuclear receptor protein)
- nhr-108 (Nuclear hormone receptor family member nhr-108)
- nhr-268 (Nuclear hormone receptor family member nhr-268)
- nhr-13 (Nuclear hormone receptor family member nhr-13)
- nhr-91 (Nuclear hormone receptor family member nhr-91)
- nhr-217 (Nuclear hormone receptor family member nhr-217)
- nhr-154 (Nuclear hormone receptor family member nhr-154)
- nhr-57 (Nuclear hormone receptor family member nhr-57)
- nhr-164 (Nuclear hormone receptor family member nhr-164)
- nhr-62 (NR LBD domain-containing protein;Nuclear hormone receptor family member nhr-62)
- nhr-67 (Nuclear hormone receptor family member nhr-67)
- nhr-59 (NR LBD domain-containing protein;Nuclear hormone receptor family member nhr-59)
- nhr-34 (Nuclear hormone receptor family member nhr-34)
- nhr-10 (Nuclear hormone receptor family member nhr-10)
- nhr-97 (Nuclear hormone receptor family member nhr-97)
- nhr-124 (Nuclear Hormone Receptor family;Nuclear hormone receptor family member nhr-124)
- nhr-22 (Nuclear hormone receptor family member nhr-22)
- nhr-2 (Nuclear hormone receptor family member nhr-2)
- nhr-197 (Nuclear hormone receptor family member nhr-197)
- nhr-14 (Nuclear hormone receptor family member nhr-14)
- nhr-52 (Nuclear hormone receptor family member nhr-52)
- nhr-51 (Nuclear hormone receptor family member nhr-51)
- nhr-40 (Nuclear hormone receptor family member nhr-40)
- nhr-5 (Nuclear hormone receptor family member nhr-5)
- nhr-121 (Nuclear hormone receptor family member nhr-121)
- nhr-4 (Nuclear hormone receptor family member nhr-4)
- nhr-111 (Nuclear hormone receptor family member nhr-111)
- nhr-199 (Nuclear hormone receptor family member nhr-199)
- nhr-106 (Nuclear hormone receptor family member nhr-106)
- unc-55 (Nuclear hormone receptor unc-55)
- nhr-100 (Nuclear hormone receptor family member nhr-100)
- nhr-153 (Nuclear hormone receptor family member nhr-153)
- nhr-54 (Nuclear hormone receptor family member nhr-54)
